Organism: Homo sapiens
Source: Harmonizome dataset GeneRIF Biological Term Annotations
Set type: biological term
Association: gene-biological term associations from literature-supported statements describing functions of genes
Measurement: association by literature curation

Genes (109):
CASP3, XCL1, APP, DNM1L, ACTA1, PTGS2, KCNK18, PPP3CC, CCND1, BCL2, IFNG, TGFB1, RCAN1, CLEC2D, HOMER2, HIF1A, PTH, CCL4, RCAN2, MCL1, GRIN2A, HOMER3, NFATC2, PRODH, NFKB1,
AGT, PRKCB, CD40LG, AKT1, EGR3, PPP3CA, FLNA, PPP1R12A, CSF2, CXCR3, MYOZ2, CAMK2D, HAVCR1, KCNJ2, TRA, CYP2J2, UGT1A8, CYP3A5, CACNA1H, DNM2, ASIC2, CIB1, IL2, AQP2, IL10,
CDK4, ASIC1, CYP2C8, ATP2B4, ABCB1, HTT, CD4, KPNB1, ESR1, GSK3B, PPP3CB, AKAP5, FKBP8, TRAF3, PPP3R2, TRPC5, SMPD3, CXCR6, UGT1A9, CAPN1, CFL1, NFATC1, CALM1, RACK1, NFIC,
LACRT, THBD, HNRNPD, PRKCE, TBC1D10C, SOD1, RCAN3, MTOR, MYOC, NFATC4, PPP3R1, IGF1, CCL3, IL2RA, GNAQ, EIF6, PINK1, ACHE, MIR512-1, JUN, TLR4, ITGB4, CHP1, CRTC2, SLC9A1,
MS4A1, SLC6A4, CORO1A, PKD1, EIF2AK3, ETS1, TRPV1, DRD1, CD28

Gene set: calcineurin
